Organism: Rattus norvegicus
Source: Gene Ontology annotations
Aspect: molecular function
Evidence codes: IBA biological aspect of ancestor; IDA direct assay; IEA electronic annotation; IMP mutant phenotype; IPI physical interaction; ISO sequence orthology; ISS sequence or structural similarity

Genes annotated directly (144):
- Aatf (apoptosis antagonizing transcription factor): enables, IPI with Dapk3 PMID:10580117
- Abl1: enables, IPI with Cdk5 PMID:19700222
- Actb (actin, beta): enables, IPI with Fer PMID:12700184; IBA; ISO
- Adcy6 (adenylate cyclase 6): enables, IPI with Raf1 PMID:15385642
- Agap2 (ArfGAP with GTPase domain, ankyrin repeat and PH domain 2): enables, IDA PMID:11136977; ISO
- Agtr1a (angiotensin II receptor, type 1a): enables, IPI with Jak2 PMID:9287353; IPI with Tyk2 PMID:9314843; IPI with Jak2 PMID:9314843
- Akap1 (A-kinase anchoring protein 1): enables, IPI with Prkar2b PMID:16996504; IDA PMID:9182549
- Akap5 (A-kinase anchoring protein 5): enables, IPI with Prkaca PMID:18381233; IDA PMID:2538452
- Akt1: enables, IPI with Mtor PMID:24583056; ISO
- Apba1 (amyloid beta precursor protein binding family A member 1): enables, IPI with Cask PMID:17084383
- Arhgdia (Rho GDP dissociation inhibitor alpha): enables, IDA PMID:9447972
- Arhgef7 (Rho guanine nucleotide exchange factor 7): enables, IPI with RGD:732793 PMID:16527308; ISO
- Atp1a1 (ATPase Na+/K+ transporting subunit alpha 1): enables, IPI with Sik1 PMID:17939993
- Atp2b4 (ATPase plasma membrane Ca2+ transporting 4): enables, IPI with Cask PMID:12511555
- Axin1 (axin 1): enables, IPI with Gsk3b PMID:10228155; IBA; ISO
- Axin2 (axin 2): enables, IPI with Gsk3b PMID:9566905; IBA
- Bcl11a (BCL11 transcription factor A): enables, IPI with Cask PMID:20623620
- Cacnb1 (calcium voltage-gated channel auxiliary subunit beta 1): enables, IDA PMID:18205403; IPI with RGD:10284 PMID:19840220
- Cacnb2 (calcium voltage-gated channel auxiliary subunit beta 2): enables, IDA PMID:18205403; IPI with RGD:10284 PMID:19840220
- Cacnb3 (calcium voltage-gated channel auxiliary subunit beta 3): enables, IDA PMID:18205403
- Cacnb4 (calcium voltage-gated channel auxiliary subunit beta 4): enables, IDA PMID:18205403
- Camk2b: enables, IPI with Gsk3a, Gsk3b PMID:20841359
- Camk2n1: enables, IDA PMID:11182241; IPI with Camk2a PMID:11182241; IBA
- Camk2n2: enables, IMP PMID:9724800; IBA
- Casr (calcium-sensing receptor): enables, IPI with Prkce PMID:20383739
- Cbl (Cbl proto-oncogene): enables, IPI with Pik3r1 PMID:18773943
- Cblb (Cbl proto-oncogene B): enables, IPI with Lyn PMID:14531861
- Ccnb1 (cyclin B1): enables, IPI with Cdk1 PMID:19821535; IEA; ISO
- Ccnd1 (cyclin D1): enables, IPI with Cdk4 PMID:15809057; IEA; ISO
- Ccnd2 (cyclin D2): enables, IPI with Cdk4 PMID:15809057; IPI with Cdk6 PMID:15809057; IEA; ISO
- Ccnd3 (cyclin D3): enables, IPI with Cdk4 PMID:15809057; IPI with Cdk6 PMID:15809057; IEA; ISO
- Ccne1 (cyclin E1): enables, IPI with Cdk2 PMID:15809057; IEA; ISO
- Ccne2 (cyclin E2): enables, IPI with Cdk2 PMID:15809057; IEA
- Ccr5 (C-C motif chemokine receptor 5): enables, IPI with Jak1 PMID:14674010
- Cd2 (Cd2 molecule): enables, IPI with Fyn PMID:1280324
- Cd24 (CD24 molecule): enables, ISS; ISO; ISS PMID:8753773
- Cd4 (Cd4 molecule): enables, IPI with Fyn PMID:1372996; IEA; ISO
- Cd44 (CD44 molecule): enables, IPI with Fyn PMID:8103744
- Cd6 (Cd6 molecule): enables, IDA PMID:12525577
- Cd8a (CD8 subunit alpha): enables, IPI with Fyn PMID:1372996
- Cdc37 (cell division cycle 37, HSP90 cochaperone): enables, IPI with RGD:732062 PMID:16335536; IEA
- Cdc5l (cell division cycle 5-like): enables, IPI with Dapk3 PMID:11884640
- Cdh2 (cadherin 2): enables, IPI with Fer PMID:12700184; ISO
- Cdk5: enables, IPI with Abl1 PMID:19700222
- Cdk5r1: enables, IPI with Cdk5 PMID:25665755; IBA; ISO
- Ceacam1 (CEA cell adhesion molecule 1): enables, IPI with Src PMID:19948503
- Chrna7 (cholinergic receptor nicotinic alpha 7 subunit): enables, IPI with Jak2 PMID:12244045
- Cib1 (calcium and integrin binding 1): enables, IPI with Plk3 PMID:10523297; IPI with Plk2 PMID:10523297
- Ctnnd1 (catenin delta 1): enables, IPI with Fer PMID:12700184; IPI with Fyn PMID:19166962
- Daxx (death-domain associated protein): enables, IPI with Slk PMID:21572393; ISO
- Dlg1 (discs large MAGUK scaffold protein 1): enables, IPI with Camk2a PMID:12933808; IBA
- Dlg4 (discs large MAGUK scaffold protein 4): enables, IPI with Abl1 PMID:20220006; IBA
- Dnm2 (dynamin 2): enables, IPI with Src PMID:15007081
- Dvl1 (dishevelled segment polarity protein 1): enables, IPI with Gsk3b PMID:16478782; IEA; ISO
- E2f1 (E2F transcription factor 1): enables, IPI with Gsk3b PMID:18367454
- Egfr (epidermal growth factor receptor): enables, IPI with Yes1 PMID:21037565
- Elavl1 (ELAV like RNA binding protein 1): enables, IPI with Chek2 PMID:19812253; IEA; ISO
- Ep300 (EP300 lysine acetyltransferase): enables, IPI with Cdk9 PMID:20081228
- Fbxo7 (F-box protein 7): enables, IEA; IBA; ISO
- Fmr1 (fragile X messenger ribonucleoprotein 1): enables, IPI with Rps6kb1 PMID:23831253
- Gata4 (GATA binding protein 4): enables, IPI with Cdk9 PMID:20081228
- Ghr (growth hormone receptor): enables, IPI with Jak2 PMID:11244571; IPI with Jak1 PMID:11244571
- Golga2 (golgin A2): enables, IPI with Cdk1 PMID:9753325; ISO
- Gria1 (glutamate ionotropic receptor AMPA type subunit 1): enables, IPI with Gsk3b PMID:17329210
- Gria2 (glutamate ionotropic receptor AMPA type subunit 2): enables, IPI with Gsk3b PMID:17329210
- Grin2a (glutamate ionotropic receptor NMDA type subunit 2A): enables, IPI with Src PMID:11478920
- Gsk3a: enables, IPI with Camk2b PMID:20841359
- Gsk3b: enables, IPI with Dvl1 PMID:16478782; IPI with Camk2b PMID:20841359; ISO
- Gstm1 (glutathione S-transferase mu 1): enables, IPI with Prkab2 PMID:23741294
- Gstp1 (glutathione S-transferase pi 1): enables, IPI with Prkab2 PMID:23741294
- Hspb6 (heat shock protein family B (small) member 6): enables, IPI with Prkd1 PMID:25889640
- Insr (insulin receptor): enables, IPI with Prkce PMID:17318260; IPI with Src PMID:19952103
- Irs1 (insulin receptor substrate 1): enables, IPI with Jak2 PMID:15701573; ISO
- Itgb1 (integrin subunit beta 1): enables, IPI with Ilk PMID:11133699; IPI with Ptk2 PMID:18465789; IBA
- Jup (junction plakoglobin): enables, IPI with Fer PMID:12700184
- Kcnh1 (potassium voltage-gated channel subfamily H member 1): enables, IPI with Src PMID:11834728
- Kcnq3 (potassium voltage-gated channel subfamily Q member 3): enables, IPI with Src PMID:15304482
- Kidins220: enables, IDA PMID:11150334
- Lin7b (lin-7 cell polarity scaffold B): enables, IPI with Cask PMID:17084383
- Lrrc7 (leucine rich repeat containing 7): enables, IPI with Camk2a PMID:16120608; IBA
- Mag (myelin-associated glycoprotein): enables, IPI with Fyn PMID:18381654
- Map2 (microtubule-associated protein 2): enables, IPI with UniProtKB:P00515, UniProtKB:P31322 (occurs in brain) PMID:2561973
- Map2k1: enables, IPI with RGD:737237 PMID:15917294
- Mapk1: enables, IPI with Prkg1 PMID:16943189
- Mapkap1 (MAPK associated protein 1): enables, ISS (has input Pink1); ISO
- Mapt (microtubule-associated protein tau): enables, IPI with Sgk1 PMID:16982696; ISO
- Mlxipl (MLX interacting protein-like): enables, IPI with Prkaa1 PMID:11724780; IPI with Prkaa2 PMID:11724780
- Ms4a2 (membrane spanning 4-domains A2): enables, IPI with Lyn PMID:16177098
- mt-Nd2 (NADH dehydrogenase 2, mitochondrial): enables, IPI with Src PMID:15069201
- Mtor: enables, IPI with Akt1 PMID:24583056
- Musk: enables, IPI with RGD:1347139 PMID:16818610
- Myh9 (myosin, heavy chain 9): enables, IPI with Mertk PMID:19117932
- Myo5a (myosin VA): enables, IPI with Taok1 PMID:25456499
- Ncs1 (neuronal calcium sensor 1): enables, IPI with Pi4kb PMID:12244129
- Nos2 (nitric oxide synthase 2): enables, IPI with Camk2d PMID:17293490
- Pak1: enables, IPI with Akt1 PMID:18054038
- Pam (peptidylglycine alpha-amidating monooxygenase): enables, IPI with Uhmk1 PMID:8910496
- Pdpk1 (3-phosphoinositide dependent protein kinase-1): enables, IDA PMID:14585963
- Pebp1 (phosphatidylethanolamine binding protein 1): enables, IPI with Map3k7 PMID:11585904; ISO
- Pik3r1 (phosphoinositide-3-kinase regulatory subunit 1): enables, IPI with Jak2 PMID:15530849; IPI with Ptk2 PMID:18854312
- Pla2g6 (phospholipase A2 group VI): enables, IPI with Camk2b PMID:15576376
- Plk2: enables, IPI with Ap1b1 PMID:20802490; IPI with Ap2a2 PMID:20802490
- Ppme1 (protein phosphatase methylesterase 1): enables, IPI with Sik1 PMID:17939993
- Ppp1r9a (protein phosphatase 1, regulatory subunit 9A): enables, IPI with Rps6kb1 PMID:9653190
- Ppp2ca (protein phosphatase 2 catalytic subunit alpha): enables, IPI with Rps6kb1 PMID:16899564; IDA PMID:18832448
- Prkab1: enables, IPI with Prkaa1 PMID:15695819; IPI with Prkaa1 PMID:16648175; IPI with Prkaa2 PMID:16648175; IBA
- Prkab2: enables, IPI with Prkaa1 PMID:16648175; IPI with Prkaa2 PMID:16648175; IBA
- Prkaca: enables, IPI with Gsk3a PMID:11035810; ISO
- Prkag1: enables, IPI with Prkaa1 PMID:16648175; IPI with Prkaa2 PMID:16648175; IBA; IEA; 1 more
- Prkag2: enables, IPI with Prkaa1 PMID:16648175; IPI with Prkaa2 PMID:16648175; IBA; IEA; 1 more
- Prkcd: enables, IPI with Src PMID:15337529; ISO
- Prkce: enables, IPI with Cask PMID:17084383; IPI with Src PMID:19952103
- Prkcz: enables, IPI with RGD:69480 PMID:9768361
- Prkn (parkin RBR E3 ubiquitin protein ligase): enables, IPI with Pink1 PMID:28608965; ISS; IEA; ISO
- Prkra: enables, IPI with Eif2ak2 PMID:17953670
- Prlr (prolactin receptor): enables, IPI with Fyn PMID:7935483
- Pxn (paxillin): enables, IPI with Ilk PMID:14581460
- Rab8a (RAB8A, member RAS oncogene family): enables, IPI with Fer PMID:12700184
- Rac1 (Rac family small GTPase 1): enables, IPI with UniProtKB:D3ZG85 PMID:20861382; IBA; ISO
- Rapgef2 (Rap guanine nucleotide exchange factor 2): enables, IPI with Plk2 PMID:21382555
- Rgcc (regulator of cell cycle): enables, IPI with Cdk1 PMID:9756947; ISO
- Rgs14 (regulator of G-protein signaling 14): enables, IPI with Raf1 PMID:19878719
- Rgs4 (regulator of G-protein signaling 4): enables, IPI with Cask PMID:17084383
- Rims1 (regulating synaptic membrane exocytosis 1): enables, IPI with Brsk1 PMID:16630837
- Rps18 (ribosomal protein S18): enables, IPI with Camk2d PMID:12145273
- Rps18l1 (ribosomal protein S18-like 1): enables, IPI with Camk2d PMID:12145273
- Rptor (regulatory associated protein of MTOR, complex 1): enables, IPI with Mtor PMID:15525761; IEA; ISO
- Sh3gl2 (SH3 domain containing GRB2 like 2, endophilin A1): enables, IPI with Map4k3 PMID:11384986
- Sik1: enables, IPI with Camk1 PMID:17939993; IEA; ISO
- Sipa1l1 (signal-induced proliferation-associated 1 like 1): enables, IPI with Cdk5 PMID:18498738; IPI with Plk2 PMID:18498738; IPI with Plk2 PMID:18723513; IPI with Plk2 PMID:21382555
- Spdya (speedy/RINGO cell cycle regulator family member A): enables, IEA; ISS; IBA; ISO
- Src: enables, IPI with Fer PMID:12700184
- Stk39: enables, IPI with Wnk1 PMID:16083423
- Stx17 (syntaxin 17): enables, IPI with UniProtKB:P00519 PMID:23006999
- Stxbp1 (syntaxin binding protein 1): enables, IPI with Cdk5 PMID:12963086
- Syngap1 (synaptic Ras GTPase activating protein 1): enables, IPI with Camk2a PMID:12951199; IPI with Plk2 PMID:21382555
- Taok1: enables, IPI with Tesk1 PMID:18216281; IDA PMID:9786855
- Tbr1 (T-box brain transcription factor 1): enables, IPI with Cask PMID:10749215
- Tesk1: enables, IPI with Taok1 (negatively regulates protein kinase activity) PMID:18216281
- Tfpt (TCF3 fusion partner): enables, IPI with UniProtKB:Q9NYV4 PMID:12841360
- Thy1 (Thy-1 cell surface antigen): enables, IPI with Fyn PMID:8870703
- Traf2 (Tnf receptor-associated factor 2): enables, IPI with Ern1 (happens during response to endoplasmic reticulum stress) PMID:10650002; IEA; ISO
- Trap1 (TNF receptor-associated protein 1): enables, IPI with Pink1 PMID:17579517; IBA; IEA; ISO
- Wnk1: enables, IPI with Stk39 PMID:16083423; ISO

Genes annotated directly: enables, ISO (191):
Usp37, Rnf138, Irgm, Map3k5, Sike1, Npm1, Bag5, Plk1, Trip4, Grb7, Sorbs1, Arhgap33, Rps6ka3, Kiz, Cdk9, Ptpn11, Plcg1, Ap1b1, Slc12a6, Ulk1, Acvrl1, Mtcp1, Hspb1, Dctn2, Plcg2,
Tbc1d14, Rps6, Vrk2, Prdx3, Nefh, Tuba4a, Ppp1r15a, Cspg4, Tcl1a, Rps3, Mavs, Map3k1, Rffl, Elp2, Lax1, Tprkb, App, Exoc2, Cdkn2b, Dele1, Socs1, Spry2, Racgap1, Vdac1, Ppp1cb,
Dctn1, Zbtb4, Xbp1, Pdgfrb, Zc3hc1, Dcx, Iqgap1, Smim26, Spred1, Msn, Kif11, Esr1, Trib1, Ctnnb1, Ufl1, Ccnt2, Scn5a, Stap1, Blnk, Cit, Ikbkb, Snap91, Tp73, Hdac4, Lck,
Ttn, Lims1, Nr4a3, Ptn, Usf1, Cdkn1a, Dnm1, Pten, Hif1a, Cdc25c, Cdk5rap3, Atf2, Aurka, Cry2, Cd226, Ptprk, Ankra2, Acsl3, Cltc, Iqsec1, Cimap3, Ywhaz, Cd28, Rela, Rps7,
Cep43, Ptpn23, Chek2, Spag16, Gprc5b, Grb2, Mvp, Lipe, Hsf1, Smad1, Zfp36, Bicd1, Pola1, Cenpe, Gata6, Cdkn2a, Itgb1bp1, Apc, Dpysl2, Kif13b, Ifnar2, Hdac5, Mef2a, Pgam1, Bcar1,
Ptpn6, Bcl2l11, Map2k6, Lsm2, Foxm1, Gdf3, Unc5c, Brsk2, Wdr45, Rad54l2, Tex14, Gskip, Cry1, Qars1, Cpap, Bad, Zfyve26, Atg13, Frmd5, Fbxo5, Myh6, Ilk, Cdkn1b, Ercc6l2, Pram1,
Syk, Cyld, Map2k7, Ccnt1, Bcl2l1, Utrn, Akap7, Ticam1, Kif20a, Cdc25a, Cdk12, Skap1, Add2, Hnrnpa0, Ptk2, Cdk13, Hsp90ab1, Rheb, Rbbp6, Tom1l1, Eef1a2, Rad9a, Hdac7, Ctbp2, Nsf,
Ccnk, Stx1b, Trim5, Cdc25b, Cadps, Dusp3, Sv2a, Llgl1, Pax6, Fzd5, Eef1a1, Lat, Map3k12, Oxsr1, Dab2ip, Cntln

Genes annotated directly: enables, IEA; ISO (107):
- Dok7 (docking protein 7)
- Calm3 (calmodulin 3)
- Stk11ip
- Rcc2 (regulator of chromosome condensation 2)
- Piwil1 (piwi-like RNA-mediated gene silencing 1)
- Nek9
- Brsk1
- Cdkn2c
- Trpv4 (transient receptor potential cation channel, subfamily V, member 4)
- Nod2 (nucleotide-binding oligomerization domain containing 2)
- Strn3 (striatin 3)
- Relb (RELB proto-oncogene, NF-kB subunit)
- Wars1 (tryptophanyl-tRNA synthetase 1)
- Macroh2a1 (macroH2A.1 histone)
- Il15ra (interleukin 15 receptor subunit alpha)
- Il12rb2 (interleukin 12 receptor subunit beta 2)
- Tnni3 (troponin I3, cardiac type)
- Fbxw5 (F-box and WD repeat domain containing 5)
- Was (WASP actin nucleation promoting factor)
- Hcls1 (hematopoietic cell specific Lyn substrate 1)
- Tpcn2 (two pore segment channel 2)
- Calm2 (calmodulin 2)
- Cdkn2d
- Mapk8ip2
- Cnksr2
- Pfkfb2 (6-phosphofructo-2-kinase/fructose-2,6-biphosphatase 2)
- Ap2a2 (adaptor related protein complex 2 subunit alpha 2)
- Casp9 (caspase 9)
- Ppp1cc (protein phosphatase 1 catalytic subunit gamma)
- Sufu (SUFU negative regulator of hedgehog signaling)
- Kcna5 (potassium voltage-gated channel subfamily A member 5)
- Tom1l2 (target of myb1 like 2 membrane trafficking protein)
- Kat2b (lysine acetyltransferase 2B)
- Sqstm1 (sequestosome 1)
- Tnip2 (TNFAIP3 interacting protein 2)
- Gcsam (germinal center-associated, signaling and motility)
- Maml1 (mastermind-like transcriptional coactivator 1)
- Strip1 (striatin interacting protein 1)
- Atp1b1 (ATPase Na+/K+ transporting subunit beta 1)
- Cep68 (centrosomal protein 68)
- Calm1 (calmodulin 1)
- Parp1 (poly (ADP-ribose) polymerase 1)
- Ksr1
- Acta2 (actin alpha 2, smooth muscle)
- Syn1 (synapsin I)
- Smad3 (SMAD family member 3)
- Irak1
- Lats1
- Dvl2 (dishevelled segment polarity protein 2)
- Irak4
- Irs2 (insulin receptor substrate 2)
- Traf3 (Tnf receptor-associated factor 3)
- Kif14 (kinesin family member 14)
- Prkar2b
- Foxo3 (forkhead box O3)
- Nr3c1 (nuclear receptor subfamily 3, group C, member 1)
- Atf4 (activating transcription factor 4)
- Epha1 (Eph receptor A1)
- Ski (Ski proto-oncogene)
- Tcf7l2 (transcription factor 7 like 2)
- Rab11fip2 (RAB11 family interacting protein 2)
- Irak3
- Ccna2 (cyclin A2)
- Mlkl
- Jak2
- Sash1 (SAM and SH3 domain containing 1)
- Mapk6
- Map2k3
- Vrk1
- Irf5 (interferon regulatory factor 5)
- Inka2 (inka box actin regulator 2)
- Lime1 (Lck interacting transmembrane adaptor 1)
- Spg11 (SPG11 vesicle trafficking associated, spatacsin)
- Eef2 (eukaryotic translation elongation factor 2)
- Ptprj (protein tyrosine phosphatase, receptor type, J)
- Tfrc (transferrin receptor)
- Pkd1 (polycystin 1, transient receptor potential channel interacting)
- Ap2a1 (adaptor related protein complex 2 subunit alpha 1)
- Tbl2 (transducin (beta)-like 2)
- Sos1 (SOS Ras/Rac guanine nucleotide exchange factor 1)
- Smcr8 (SMCR8-C9orf72 complex subunit)
- Fermt2 (FERM domain containing kindlin 2)
- Ryr2 (ryanodine receptor 2)
- Adra2a (adrenoceptor alpha 2A)
- Mical1 (microtubule associated monooxygenase, calponin and LIM domain containing 1)
- Mapre2 (microtubule-associated protein, RP/EB family, member 2)
- Errfi1 (ERBB receptor feedback inhibitor 1)
- Pak2
- Becn1 (beclin 1)
- Tpx2 (TPX2, microtubule nucleation factor)
- Telo2 (telomere maintenance 2)
- Cirsr (corepressor of RBPJ and splicing regulator)
- Parn (poly(A)-specific ribonuclease)
- Rictor (RPTOR independent companion of MTOR, complex 2)
- Ank2 (ankyrin 2)
- Traf4 (Tnf receptor associated factor 4)
- Tsks
- Map3k2
- Sting1 (stimulator of interferon response cGAMP interactor 1)
- Pih1d1 (PIH1 domain containing 1)
- Slc12a2 (solute carrier family 12 member 2)
- Adipor1 (adiponectin receptor 1)
- Ppp1r12a (protein phosphatase 1, regulatory subunit 12A)
- Bcl2l14 (Bcl2-like 14)
- Prc1 (protein regulator of cytokinesis 1)
- Srebf1 (sterol regulatory element binding transcription factor 1)
- Nrp1 (neuropilin 1)

Genes annotated directly: enables, IBA (27):
- Actbl2 (actin, beta-like 2)
- Actg1 (actin, gamma 1)
- Actg1l1 (actin, gamma 1 like 1)
- Atg101 (autophagy related 101)
- Cdk5r2
- Dlg2 (discs large MAGUK scaffold protein 2)
- Dlg3 (discs large MAGUK scaffold protein 3)
- ENSRNOG00000066330
- Erbin (erbb2 interacting protein)
- LOC102552318 (actin-like)
- Lrba (LPS responsive beige-like anchor protein)
- Lrrc1 (leucine rich repeat containing 1)
- Pdcd10 (programmed cell death 10)
- Ptpn5 (protein tyrosine phosphatase, non-receptor type 5)
- Rac3 (Rac family small GTPase 3)
- Rhoa (ras homolog family member A)
- Rhobtb1 (Rho-related BTB domain containing 1)
- Rhof (ras homolog family member F, filopodia associated)
- Rhog (ras homolog family member G)
- Rhoh (ras homolog family member H)
- Rhoq (ras homolog family member Q)
- Rhou (ras homolog family member U)
- Rhov (ras homolog family member V)
- Rnd3 (Rho family GTPase 3)
- Sack1f (scaffolding CK1 anchoring protein F)
- Sack1g (scaffolding CK1 anchoring protein G)
- Trim30c (tripartite motif-containing 30C)

Genes annotated directly: enables, IBA; ISO (8):
- Ptpn2 (protein tyrosine phosphatase, non-receptor type 2)
- Cav1 (caveolin 1)
- Rhod (ras homolog family member D)
- Sfn (stratifin)
- Cav2 (caveolin 2)
- Cacul1 (CDK2-associated, cullin domain 1)
- Inka1 (inka box actin regulator 1)
- Ptprr (protein tyrosine phosphatase, receptor type, R)

Genes annotated directly: enables, IBA; IEA; ISO (18):
- Sack1d (scaffolding CK1 anchoring protein D)
- Trim6 (tripartite motif containing 6)
- Sack1a (scaffolding CK1 anchoring protein A)
- Rb1cc1 (RB1-inducible coiled-coil 1)
- Prkag3
- Prkrip1 (PRKR interacting protein 1)
- Ibtk
- Sack1b (scaffolding CK1 anchoring protein B)
- Sack1e (scaffolding CK1 anchoring protein E)
- Nbea (neurobeachin)
- Sack1h (scaffolding CK1 anchoring protein H)
- Spred2 (sprouty-related, EVH1 domain containing 2)
- Ptpn1 (protein tyrosine phosphatase, non-receptor type 1)
- Dnaja3 (DnaJ heat shock protein family (Hsp40) member A3)
- Sack1c (scaffolding CK1 anchoring protein C)
- Cdc42 (cell division cycle 42)
- Itgb2 (integrin subunit beta 2)
- Bora

Genes annotated directly: enables, IEA (19):
AABR07031491.2 Ccna1 Ccnb2 Ccnb3 Ccnf Ccnj Ccnjl Ccno Ccny Ccnyl1 Cnppd1 Grin2b Map3k7 Ppp1r12b Ppp1r12c Rps3l1 Spag9 Spdye4 Spdye4c

Genes annotated directly: enables, ISS; ISO (8):
Mapk4, Fgr, Faf1, Dnajc3, Nek6, Srcin1, Stat3, Firrm

Genes annotated directly: enables, ISS; IEA; ISO (5):
- Trib3 (tribbles pseudokinase 3)
- Cdk5rap2 (CDK5 regulatory subunit associated protein 2)
- Jtb (jumping translocation breakpoint)
- Ptprc (protein tyrosine phosphatase, receptor type, C)
- Mapk8ip1

Further genes annotated to more specific terms (253):
Nox4, Adcy4, Cadm4, Dsc3, Sirpa, Cdh1, Pld2, Sh2b3, Ntrk2, Igbp1, Cdh5, Naip6, Srsf2, Ripk3, Dsp, Dock4, Sirt1, Ccdc88a, Dixdc1, Pde3b, Shc2, Tgfbr2, Erbb2, Prkcb, Ceacam20,
Flt3lg, Rack1, Shc3, Prkcsh, Sox9, Prkch, Mapk7, Stau2, Prkd2, Rbck1, Arhgef16, C1qbp, Nck2, Marcks, Dusp2, Alkal1, Ptprf, Arrb1, Tcf3, Mcrs1, Elmo2, Acp4, Map3k11, Irs4, Dok2,
Braf, Zpr1, Plek, Kif2a, Itgav, Pawr, Flna, Ptk2b, Cdh15, Sdc4, Fnta, Gp6, Taok2, Pin1, Mst1, Nbr1, Gpx1, Epha4, Rps6ka1, Appl1, Il1rap, Vim, Frs3, Gab2, Clasp2,
Sh2b1, Pik3r2, Pick1, Mapk9, Ptafr, Mapk8ip3, Dusp16, Dgkq, Fcer1g, Arrb2, Pitpnm1, Tpr, Cpne3, Dact1, Gch1, Mapkapk5, Trib2, Mapkapk3, Bcl10, Smo, Eif3a, Cblc, Grb14, Xiap, Dscam,
Gtf2i, Ace, Pag1, Ppara, Atf7, Tradd, Mapkapk2, Gdnf, Stk38, Pkp2, Khdrbs1, Angpt1, Myoc, Mapk8, Cdc6, Casq2, Dact3, Cass4, Glrx3, Raf1, Ptpn14, Dsc2, Socs5, Gas6, Ripk1,
Lrp4, Nck1, Nedd9, Twf2, Angpt2, Dusp10, Ppef2, Cab39, Slc12a3, Hyal2, Kif5b, Csk, Mapk14, Rasa1, Pkia, Bank1, Crkl, Pitpnm2, Pitpnm3, Cdh3, Vhl, Ksr2, Dnm1l, Nos1ap, Ppm1d,
Fiz1, Ywhag, Pkn1, Cavin2, Dact2, Tp53, Hsp90aa1, Prkar1b, Sgk1, Hes1, Crk, Trem2, Shc4, Prkar2a, Mad2l2, Slc22a8, Dnajb2, Ankrd2, Cavin3, Bmpr2, Lrp1, Copb2, Mapre3, Artn, Pink1,
Pdlim5, Cdh13, Nell2, Akt3, Gja1, Tab1, Gfral, Rab13, Akap11, Nfatc1, Angpt4, Slc12a1, Grm5, Shc1, Plcb4, Rnf41, Prkd1, Akt2, Prkg2, Rasgrf1, Prr7, Mical2, Fez1, Map2k4, Ppp5c,
Prkar1a, Dazap2, Mapre1, Ezr, Srsf5, Alkal2, Add3, Top2a, Hdac9, Atn1, Tdg, Tjp2, Ldb3, Phyhip, Sh2b2, Dsc1, Srsf1, Tiam1, Nrtn, Acvr1, Dusp1, Anxa5, Rnf13, Pcna, Itgb3,
Map4k2, Tob1, Trim8, Pspn, Adam9, Nell1, Dusp22, Cd247, Cask, Dnm3, Tirap, Marveld3, Psgb1, Traf6, Bace1, Ror2, Itgax, Ptpn22, Irs3, Frs2, Git1, Tnip1, Kcnq1, Nrg1, Trim72,
Prmt1, Rara, Prkg1

GO term: protein kinase binding
Binding to a protein kinase, any enzyme that catalyzes the transfer of a phosphate group, usually from ATP, to a protein substrate.
Identifier: GO:0019901
Parent terms: is a kinase binding
Child terms with annotated genes: protein kinase C binding (57); JUN kinase binding (15); mitogen-activated protein kinase kinase binding (18); mitogen-activated protein kinase kinase kinase binding (26); protein kinase A catalytic subunit binding (15); protein kinase B binding (17); 3-phosphoinositide-dependent protein kinase binding (3); mitogen-activated protein kinase binding (40); protein serine/threonine kinase binding (44); protein tyrosine kinase binding (140)
